PMC4028079-12864 2013 7037 MOESM8 ESM.xlsx-Final overlap-GWL MASTL
Homo sapiens, Enrichr library Rummagene kinases

Study: PMC4028079
Set type: gene sets mined from supplementary tables of open-access papers
Resource: https://rummagene.com/

Genes (1534):
SCGB3A1, WDR33, PIGK, GRM6, APBB3, SUCLG1, SLC36A3, GFPT1, FER, GLI2, DPH7, NIFK, ADD2, LCN12, HAT1, ADGRL4, CHN1, PDE1A, SLC2A8, CYFIP2, SATB2, HOXD9, ZMAT2, MAT2A, FPGT-TNNI3K,
SLC23A1, NAT8B, FOXD4L6, UIMC1, SF3B1, CD14, PTCD3, CFLAR, MTF1, BAAT, DLGAP2, METTL21A, RPIA, MYOT, VAV2, UNC50, ATOX1, PPARGC1B, LIMS1, EIF2B3, IL3, NRDE2, PHOSPHO2, KDM3A, OLA1,
ERCC3, GAD1, RAPH1, MPL, NRG2, ARHGAP15, FOXD4, ASB17, LRP1B, LHX3, VRK1, SLC20A1, METAP1D, INPP1, FASTKD2, TMBIM1, ADSS1, MZB1, GKN2, GFPT2, KLC1, PARD3B, EDF1, TRUB2, SEC24A,
ST6GALNAC4, IL17B, CCDC17, NAT2, SLC34A3, GNG10, PIK3R3, ST3GAL5, SNRNP40, CYP20A1, RPL37AP8, MACF1, ZFP37, ZCCHC17, CDK15, PROC, SNX2, BMP10, LCN6, NRDC, JAG2, TICAM2, GATA4, BTBD7, TTLL7,
GRPEL2, NIPSNAP3B, GTF3C4, ENTR1, GFRA3, PTTG3P, ANGPT2, TTL, DLX1, CSMD1, NEXN, DNAH7, SLC44A5, ZNF638, SLC25A25, CD8A, P4HA2, NUDCD2, EPB41L5, COL27A1, SIL1, EBNA1BP2, IL1R1, FDFT1, DQX1,
RMND5B, NKX2-5, NCAPH, R3HDM1, ATP6V1G1, ATXN3, DCTN1, RBBP4, PRR7, GPR132, DOK3, GOLGA5, DYNC1H1, NAT8, SNIP1, MGAT5, FBXW2, DNAJC25-GNG10, RPEL1, FBLL1, ENDOG, AUP1, MATR3, KLHL3, KYAT1,
SERPINA12, ZMYND19, DEFB1, LRP8, FPGS, CXCR2, CAMLG, FGF18, CDC20, COL5A2, SKP1, CSNK1G3, FOXI1, DNAJB4, RPL12, AK8, SLC1A7, PPP1R26, ITGA6, SLC36A1, IKZF2, TUBB4B, DEFB103A, CDC23, ZBTB43,
ECHDC2, CATSPERT, GNPDA1, HPCAL4, FHL3, ZMYM6, STRBP, ACTL7B, THRAP3, QRFP, IL1RN, GABRG2, WNT6, ACADL, LEPR, HDHD3, ZNF354A, PTPRN, CCDC183, PTAFR, UBE2B, EBF1, SPOCK1, ADAMTS13, GPR151,
CNOT6, LMX1B, KDM4A, PRKACB, FBN2, HMMR, ACTR3, UBE2D2, NDOR1, HDAC3, CATSPER3, ITGAV, CALM1, PTGR1, NTMT1, KCNQ4, RAB3B, IL1A, ERBB4, GEMIN5, THG1L, DMAP1, SLC46A2, IWS1, RALGDS,
RAPGEF4, SUMO1, CAMK4, TIA1, RPL37A, LIPT1, HNRNPA3, FBLN5, ADPRS, PABPC4, ABI2, NUP214, SLC35D1, GDF9, HARS2, PIKFYVE, PHAX, LCP2, NCKAP1, RAB24, ICOS, ADRA2B, PDGFRB, TTC1, PUM1,
NXPH2, ARSI, MYCBP, ACTL7A, MED18, PTGES, AGO4, TGFBRAP1, NIPSNAP3A, NREP, BSND, TPRKB, TCERG1, SFPQ, BEGAIN, ANKRD23, CRYZ, CMPK1, IL1R2, TOE1, IL13, AMMECR1L, RBM45, SERPINA9, ANTXR1,
ZMYM1, AKNA, TAL2, PPP2CA, CYP4A22, POLR2D, HBEGF, NSD1, MCM6, SPRY4, ENTPD8, FGF20, NUP35, SDC3, HIBCH, EGFL7, TFCP2L1, PLEKHA3, DNALI1, WDR12, REG1A, RAD54L, WBP1, PPP1R1C, NSMF,
ZMPSTE24, DNAJC10, DMXL1, NOTCH1, PAIP2, MARCKSL1, LRRC7, METTL5, RPE, GCC2, LSM10, REG3A, MKNK1, MYCL, PPP2R2B, SLC40A1, RNF103-CHMP3, ASB6, CHMP3, GRK6, ANKHD1, CASP8, GORASP2, PNPLA7, PCGF1,
EML1, RLF, PAPOLA, RIN3, SMPD4, NCDN, LURAP1, MRRF, CYLC2, HINT1, HSPA9, TRMT61A, TINAGL1, TCOF1, MTX2, SRSF4, SCTR, RANBP2, SERPINA1, DBI, BHLHE40, PTTG2, OSCP1, MAT2B, PSD2,
QTMAN, ST8SIA4, RACK1, ACTG2, NFE2L2, CLK1, GPR17, IL18RAP, RAPGEF1, MATN1, PPIE, CD28, WWC1, TSSK3, SQSTM1, GBGT1, RPE65, FNDC5, SLC22A4, RMND5A, ST6GAL2, M1AP, CHD1, ACTR1B, LAMC3,
ZNG1B, IFI27L1, CAVIN2, DNM1, EN1, PRRX2, IL9, EIF5B, SLC31A2, CSF2, NDUFB1, ABL1, HSP90AA4P, GPX7, PPP3R2, FBXO25, CYP27A1, CDHR2, CARF, QSOX2, INPP5E, LMNB1, FTMT, CAMK2A, CYP26B1,
GJA4, TRAF1, LIMS2, DAB2IP, BCS1L, MYOZ3, MOGS, RABEPK, TRIM32, KIF2C, KIF20A, NOXA1, POMGNT1, COL16A1, TAL1, IMP4, CDX1, DDX24, MARCO, UQCRQ, SEPTIN8, MEAF6, KYNU, NFIA, FPGT,
EFNA5, ALDH7A1, CNOT7, SP3, LGMN, EPHA10, MYO3B, URM1, FUT7, HHIPL1, ARPC5L, TRIT1, CRAT, MYCLP1, SAP30L, CXXC5, TACR1, CFC1, ASNSD1, PRIMA1, CTLA4, CLTB, ADAM23, RBM22, GNG12,
TMEM39B, SURF4, ALAD, ABCA12, HTR4, FLACC1, ZNF608, NAT1, SLC31A1, ABLIM3, EXOC6B, CEL, BMPR2, ZAP70, EYA3, PDLIM7, ALS2, RGS3, KIF3A, PLCL1, PDE4B, KCNT1, GTF3C3, GGCX, SETX,
ZMYM4, CREBRF, POLR1A, YRDC, HDAC1, IL36RN, PRPF4, FZD7, CRB2, SARDH, PPCS, NIF3L1, SERPINA3, NEUROD1, BDKRB1, ATP6V0E1, GMCL2, FSIP2, IL5, ZNF354C, TUBA4A, PTRH1, DNAJC6, ASIC4, STC2,
SFTPB, ASPG, CLK4, OSBPL6, CDC42BPB, MAP4K4, BRINP1, FAHD2B, GLRX5, TNP1, EHMT1, ELOVL1, HK2, ADRB2, NR3C1, CDKL3, PCDHA4, IL33R, SLC25A2, DMBX1, PTGES2, COL9A2, DPH2, GPSM1, CYP4A11,
RPL31, BOLL, SPR, PATJ, TXNDC9, ABCA2, COL23A1, FUBP1, ODF2, OPRD1, COX5B, GJB3, RNF208, GULP1, CDKN2C, SPINK7, IRF1, INO80B, BRD3, SLC24A4, UBAC1, UTP11, TLR4, KTI12, PTGFR,
C8B, PPP6C, AGO1, CALCRL, CLSPN, MAN1B1, IL36B, CNOT11, RTKN, MRPL41, B4GALT2, SEPTIN10, POLE4, ATP5MC3, UQCRHL, TNS1, CRYGA, PPIL3, SMARCAL1, DPP7, ERMAP, RNF220, ABO, DICER1, CCNT2,
DAB1, DUSP11, RAB3GAP1, DYNC1I2, CD8B, PTPRU, FAM193B, TEKT4, HPDL, TOR1B, WNT8A, GALNT10, VDAC1, GSKIP, HNMT, CYP46A1, ADRA1B, IL1B, SYNPO, MSR1, TIE1, MSTN, CYBRD1, TEX261, MZT2A,
HOXD12, CRYGC, CPS1, EDAR, PNKD, DBH, EIF2AK3, CTBS, HOXD4, DNAJC25, PTH2R, PCDHB10, COL3A1, AFF3, PPP2R5C, PKN3, PROP1, STK10, MRPL22, FAT2, NUP188, DCTN4, HSP90AA1, DOCK7, HSD17B4,
BMP8A, RARS1, GLE1, CDCA4, STOM, PCBP1, AK1, PTBP3, HAVCR2, BEND5, MAST2, TBC1D8, NMUR2, CDCA7, CDC26, IL23R, CTNNAL1, SLC11A1, SLC34A1, RALGPS1, FABP6, CLINT1, RNF14, PSMB7, DUSP19,
VAX2, ASTL, MITD1, ZSWIM2, REG1B, CSNK1A1, HSPD1, ZZZ3, TNFSF8, SLC39A10, LOXL3, UBXN4, RNF20, YTHDC2, MSRA, GSN, SFT2D3, CARD9, ARAP3, TAF12, TOR1A, RNF25, VAMP5, TPRN, NSUN4,
PRKAA2, ITK, ENG, GABRA1, ERGIC1, NDFIP1, CDC42SE2, SESN2, GPBAR1, BLK, DDX18, AGPS, SRFBP1, IL4, NTNG2, TLK1, PCDH12, KCMF1, ANGPTL3, TMED9, SLC22A5, CTSB, DRD1, GMCL1, RXRA,
HAND1, SH3GLB2, ZSCAN20, RAPGEF6, DBN1, LEPROT, ELP1, NUDT12, ST6GALNAC3, GPR21, KCNIP3, ORM1, TXN, CD8B2, TACSTD2, GOLGA1, ITPRID2, SSBP3, CANX, XRCC5, PDCL, GNL2, SLC7A2, CINP, NEK6,
FAF2, ASTN2, SOX7, TTC4, SURF2, RP1L1, RABL6, DUSP2, MRPS9, NELFB, DEFB4B, PRDX1, SLIT3, IL12RB2, HNRNPA0, ADAM19, HOXD13, CLASP1, IDH1, XRCC3, LRRC41, MTHFD2, CHSY3, CRYGD, ENTPD2,
FAM53C, GNG5, CYSTM1, FBXO38, CPT2, MAPKAP1, CAPG, MTA1, EVA1A, PLEKHB2, ZCCHC10, IHH, PHPT1, OBP2B, ATF2, MAPK9, IMMT, ZER1, BIN1, DUSP1, CTH, TMEM245, ATG12, FAF1, FHL2,
DNAJC8, BNIP1, BAG5, RRAGC, PHC2, WIPF1, FN1, NFU1, CCDC24, MAN2A1, NAB1, CIAO1, OTUB2, SERPINA5, STIL, ORM2, GRIN3A, ARHGEF4, C8A, OMA1, FBXW11, GRIK3, PTTG1, ROR1, PRPF38A,
HOXD8, USP24, AGPAT2, PTPRF, PCSK9, PDE11A, KCNN2, ETF1, ARHGAP26, CRIP2, ZNF804A, HPCA, DMRTB1, PCDHA8, TRIM7, ZBTB8A, CSF1R, SURF1, LPAR1, ZNF362, NME5, PURA, LHX6, SNX24, TSGA10,
EEF1B2, SLC4A9, ACSL6, POU3F3, KLF4, YARS1, ANGPTL2, BOLA3, HOXD10, TSLP, PCM1, IL36A, DNPEP, TENM2, FGL1, MSH4, MARCHF4, MRPL19, FOXD4L4, PMS1, ATIC, SNRPG, MRPL30, PFN3, EXOSC2,
SETSIP, THOC3, FCN2, GLRA1, STK36, DARS1, TTLL4, SLC35F5, NAGK, HRH2, COL5A1, C5, PCDHA6, SLCO4C1, NPHP1, HK3, UBLCP1, MUSK, OBP2A, NASP, IFI27, MUTYH, ATPAF1, CFAP57, FOXD4L1,
NT5C1A, HOXD1, HECW2, IL38, ANXA6, F12, PSD3, GM2A, CD207, PSMD5, SETD3, DNAJC18, TYW3, HEYL, DLK1, TGFBI, SGCZ, EDN2, CNOT9, B4GALT7, BBS5, MCPH1, FOXD4L3, IL18R1, AMBP,
ATOH8, CDO1, ZDHHC2, YY1, GJB4, HSPA5, STARD7, TGOLN2, TDRP, ZC3H12A, FIGLA, PLK3, CLIC3, RNF130, ZNG1C, ZRANB2, REEP2, DDX46, TCF7L1, TFPI, MRPL37, SCRN3, PACS2, SLC6A7, STK16,
PGM1, SNCB, ITPK1, OSBPL9, HYI, YTHDF2, ORMDL1, CRYBA2, TRPC7, EIF4EBP3, NDUFB3, TLX2, CXCR1, PPIC, MYOM2, COX8C, SH2D3C, UNC5A, EIF5, PHYKPL, HSDL2, DLGAP3, CNNM3, FLT4, DHCR24,
SRSF11, INPP4A, LMAN2L, PALM2AKAP2, ARHGEF10, FAAH, ACMSD, SLC12A2, AK7, NABP1, PPP1R3B, SLC25A12, STK11IP, PTCH2, SPTAN1, ANAPC2, AGO3, MEGF10, DEFB4A, NFYC, MOK, PRADC1, TSN, SLU7, MCC,
HOOK1, DEFA5, HCRTR1, UBE2E3, STRADB, MICU3, MXD1, SLC35G5, TSLIG1, PMPCA, MTUS1, WDR25, HNRNPAB, LRSAM1, TRIP11, CWC22, MECR, USP33, ADAMTS2, SLC27A4, CNOT8, ITGB3BP, PPT1, SMAD5, SEMA4F,
HAVCR1, SMYD1, TCL1A, GCFC2, SPAG16, COQ4, RETREG2, MAGOH, DYNLT5, RNF11, DLX2, SFXN1, SCMH1, ZFYVE9, VAMP8, PRELID1, CYP4X1, SLC6A9, BDKRB2, DNASE2B, ASAH1, IGFBP2, ZBTB6, CCNG1, TRAF2,
TXNDC12, KPNA6, CSF3R, GSC, TSSK1A, NEUROG1, MAL, CCDC112, GRIA1, G3BP1, RPS8, MGAT1, ORC2, GKN1, DIAPH1, CPLX2, FKBP7, PGAP1, ZC3H15, CRYGB, RABGAP1, PAPPA, TXLNA, MERTK, IL36R,
AOX1, SAR1B, DOLPP1, ERI3, ASS1, TRAK2, SERBP1, MYL1, PLCD4, BCL11B, DPM2, ITGA4, REV1, TCL1B, MED27, IGFBP5, USP20, FKTN, ZNG1F, TMEFF2, UXS1, CAP1, UROD, TTF1, STXBP1,
HOXD3, BMP8B, CDC25C, HS6ST1, SLC35G3, FAHD2A, MED8, RNF183, NR5A1, NDUFS1, ARID5A, MTMR7, LCN9, GAPVD1, RABGGTB, ACOT11, MORN5, COQ10B, NRP2, SERPINA10, OLFM1, GPBP1L1, RPS6KA5, ALDOB, MALL,
CNNM4, TRAF3, ST6GALNAC6, EPB41L4A, NDUFA8, TIMCC, SPARC, CTPS1, MACROH2A1, CPEB4, ADGRB2, TGFA, WDR36, HOXD11, PPP4R3A, CFC1B, PTP4A2, TNKS, CDK9, GMEB1, TLX3, MFHAS1, CIRSR, CD74, POLR1B,
HNRNPH1, ALG6, TMED7-TICAM2, INHA, BCL2L11, FEV, MAP3K2, VPS37A, UQCRH, TTN, PTGS1, SPDL1, FABP3, MFAP3, AAMP, ZNF385B, SMC2, CLN8, HIVEP3, EPB41L4B, PCDHB5, STAT1, STARD4, COMMD10, EMX1,
ARPC2, SERPINA6, BRD8, SCP2, GPR39, CYP4B1, SSB, PDLIM4, IPO13, LCK, PARS2, SURF6, UBR7, TM2D1, BZW1, CLMN, TNFAIP8, ANAPC1, TRIM36, IFI44, AGPAT5, WNT10A, SPATA6, CTNNA2, HARS1,
NR6A1, TAF7, TUBA3C, SLC27A6, CACHD1, EGR4, SH3TC2, RAB14, ANKHD1-EIF4EBP3, PRDM12, RPL7A, CHRNA1, CXCL14, HSPA4, DOK1, ZFAND2B, CDK5RAP2, FOXE3, AKT1, GMPPA, KHDRBS1, NEIL2, IL12B, MRPS15, LEAP2,
SGO2, PKD2L2, AP3S1, PAX8, CPSF2, FOXJ3, DES, ELAVL4, DCP2, PRKRA, INSIG2, GUCA2A, PDZK1IP1, MPHOSPH10, TUBA3D, RGS14, PDK1, CDCA8, RAD50, SPINK1, FNIP1, SYNC, KLF7, SULT1C2, AFF4,
YBX1, GLS, UCK1, TRAPPC3, ERI1, CLDN23, TMSB10, PIP5KL1, GPR45, STAT4, PTGER3, BUB1, ST6GALNAC5, LMAN2, CMKLR2, PECR, PAM, RAB11FIP5, JAK1, GADD45A, EPS15, PTPN3, ZNF189, SNAPC4, KIF12,
PCDH1, KLHL41, APC, GIN1, SLC26A2, GLIS1, FOXD2, NMS, REG3G, C1QTNF2, FGF1, SIVA1, NDUFS5, LECT2, UGCG, RCC1, FCN1, SRP19, MED7, DMRTA2, ARTN, CCT7, ABCA1, LCN2, TMED7,
UGGT1, WDR5, ORC4, PCBD2, PANK3, TNC, PODN, ARHGAP25, RCOR1, RUFY1, KCNIP1, ATP6V0B, GABRP, SCGB3A2, PGGT1B, MAP2, FNBP1, IK, DGUOK, SLC25A46, KDM3B, PINX1, FOXD3, MRPS2, SLC5A7,
SESTD1, USP1, SLC2A1, OXCT2, FBXW5, SLC9A4, POU4F3, GRIN1, AK5, P3H1, CIZ1, NUDT14, POMT1, C8G, CLDN19, INSL5, CREB1, GUCA2B, SET, BRF1, PROKR1, USP39, SAP130, NCK2, WHRN,
TESK2, AKR1A1, NEGR1, ANKZF1, TNFSF15, FAM13B, ASB2, CTNNA1, MSX2, YIPF1, SEMA6A, ORC1, KCNMB1, MOAP1, TNNI3K, CHGA, DLC1, CITED4, SULT1C4, FZD5, ZNF2, RHBDL2, PLPP3, TUT4, GPR68,
GIPC2, FBXO41, ATP5IF1, POLE3, GPR107, CACNA1B, CTDSP1, AFAP1L1, JUN, LARP1, PTPA, MZT2B, SPINK5, LTC4S, CLEC4F, DEFB103B, SPATA1, TSPAN1, SEC16A, MCEE, ADGRL2, SNRNP200, LANCL1, PTGDS, MXD3,
SLC4A3, PPIG, TIMD4, STEAP3, ALMS1, NHP2, PCDHB9, COA8, PDE6A, BTF3L4, GOLGA2, COL8A2, SLC36A2, PBX3, ABCB6, GNG5B, TUSC3, RPF1, DND1, FAM178B, RNF103, FRZB, BSPRY, GABRA6, NDUFA2,
YIPF5, MOB1A, TEKT2, RPS14, BARHL1, ANKRD39, SLC4A5, PJA2, MTMR9, DDX41, RALB, LNPK, ACVR2A, ATP6V1B1, VIL1, TSC1, NPDC1, SNRPGP15, SFXN5, CNTRL, WDR20, SGCD, DYSF, ADAMTS19, PRKAG3,
GYPC, OSGEPL1, PITX1, EPB41, LHX2, MAML1, PPP1R8, DNAJB2, SF3A3, SLC25A29, STAMBP, INHBB, NCS1, MOB4, LCT, TMEM37, BARD1, PPP1R13B, DPYSL3, NPAS2, IFI44L, IL36G, GABRB2, PTPN4, SLC9A2,
RAD23B, EIF3I, MIER1, ZNF346, RIMS3, REXO4, WARS1, DEGS2, CCNK, FOXD4L5, MGAT4B, ACADM, EVL, MARS2, SMYD5, ZEB2, RPA2, CHST10, CHPF, PHF19, MARCHF3, ANXA4, ZNG1A, PDGFRL, MGAT4A,
SLC2A6, HSPE1, AK2, STK17B, PCDHGA8, PTPN18, SOX30, POU3F1, FGFR4, CYP2J2, THNSL2, N4BP3, SLC44A1, ZNG1E, CXCR4, TMCO6, TNIP1, GFI1B, ECPAS, SLC35G4, CDK5R2, IFI27L2, SEMA4C, JAKMIP2, SULT1C3,
SSNA1, LSM11, MARK3, GTF3C5, TNFAIP2, PSMB2, PCYOX1, LAPTM5, CKB, EGR1, TRIM41, UBR3, AIF1L, MYO1B, MED22, TCF7, FABP1, CNGA3, PEF1, SLC35G6, FGGY, ST3GAL3, NPM1, FAXDC2, PFDN1,
JADE2, LOX, FCHSD1, CRIP1, AAK1, GJB5, ZNF142, TSSK1B, DOCK2
